negative regulation of DNA damage response, signal transduction by p53 class mediator
Sus scrofa, Gene Ontology annotations

Any process that stops, prevents, or reduces the frequency, rate or extent of the cascade of processes induced by the cell cycle regulator phosphoprotein p53, or an equivalent protein, in response to the detection of DNA damage.

Identifier: GO:0043518
Synonyms: down regulation of DNA damage response, signal transduction by p53 class mediator; down-regulation of DNA damage response, signal transduction by p53 class mediator; downregulation of DNA damage response, signal transduction by p53 class mediator; negative regulation of p53 induced by DNA damage response
Parent terms: is a regulation of DNA damage response, signal transduction by p53 class mediator; is a negative regulation of signal transduction by p53 class mediator
Regulates: negatively regulates DNA damage response, signal transduction by p53 class mediator
Aspect: biological process
Evidence codes: IBA biological aspect of ancestor; IEA electronic annotation

Genes annotated directly (1):
- CD74 (CD74 molecule): involved in, IBA; IEA

Genes annotated directly: involved in, IEA (10):
- SNAI2 (snail family transcriptional repressor 2)
- SNAI1 (snail family transcriptional repressor 1)
- MDM2 (MDM2 proto-oncogene)
- KDM1A (lysine demethylase 1A)
- PSMD10 (proteasome 26S subunit, non-ATPase 10)
- MARCHF7 (membrane associated ring-CH-type finger 7)
- CD44 (CD44 molecule)
- TWIST1 (twist family bHLH transcription factor 1)
- DYRK3 (dual specificity tyrosine phosphorylation regulated kinase 3)
- MIF (macrophage migration inhibitory factor)
